Organism: Rattus norvegicus
Source: Gene Ontology annotations
Aspect: molecular function
Evidence codes: IBA biological aspect of ancestor; IEA electronic annotation; ISO sequence orthology

Genes annotated directly (1):
- Porcn (porcupine O-acyltransferase): enables, IEA; IBA; ISO

GO term: palmitoleoyltransferase activity
Catalysis of the transfer of a palmitoleoyl group, a 16-carbon monounsaturated fatty acid (C16:1), to an acceptor molecule.
Identifier: GO:1990698
Parent terms: is a acyltransferase activity, transferring groups other than amino-acyl groups
